Organism: Mus musculus
Source: Mouse Genome Informatics, Mammalian Phenotype annotations of single-gene genotypes

Genes whose perturbation gives this phenotype (5):
- Saxo6 (stabilizer of axonemal microtubules 6): Mdm1<m1J>/Mdm1<m1J> PMID:18805803
- Dapl1 (death associated protein-like 1): Dapl1<em1Nju>/Dapl1<em1Nju> PMID:28334846
- Tmem135 (transmembrane protein 135): Tmem135<fun025>/Tmem135<fun025> PMID:27863209
- Otx2 (orthodenticle homeobox 2): Otx2<tm1Sia>/Otx2<+> PMID:7590242
- Arhgap35 (Rho GTPase activating protein 35): Arhgap35<tm1Jset>/Arhgap35<tm1Jset> PMID:11044403

Phenotype: retina pigment epithelium hyperplasia
increase in the number of normal cells in normal arrangement in the retinal pigment epithelium, typically resulting in increased size
Identifier: MP:0005549
Synonyms: hyperplasia of retinal pigment epithelium; hyperplastic retina pigment epithelium; hyperplastic retinal pigment epithelium; retinal pigment epithelium hyperplasia
Parent terms: is a abnormal retina pigment epithelium morphology
